Organism: Homo sapiens
Source: miEAA, miRTarBase mature

microRNAs (83):
hsa-let-7a-5p, hsa-let-7b-5p, hsa-let-7c-5p, hsa-let-7d-5p, hsa-let-7e-5p, hsa-let-7f-5p, hsa-let-7g-5p, hsa-let-7i-5p, hsa-miR-1226-3p, hsa-miR-125a-5p, hsa-miR-1273h-5p, hsa-miR-148b-3p, hsa-miR-149-3p, hsa-miR-214-5p, hsa-miR-30b-3p, hsa-miR-30c-1-3p, hsa-miR-30c-2-3p, hsa-miR-3122, hsa-miR-3165, hsa-miR-3173-3p, hsa-miR-3192-5p, hsa-miR-340-3p, hsa-miR-363-5p, hsa-miR-3689a-3p, hsa-miR-3689b-3p,
hsa-miR-3689c, hsa-miR-377-5p, hsa-miR-383-3p, hsa-miR-383-5p, hsa-miR-3913-5p, hsa-miR-3927-3p, hsa-miR-4251, hsa-miR-4293, hsa-miR-4300, hsa-miR-4324, hsa-miR-4329, hsa-miR-4451, hsa-miR-4458, hsa-miR-4500, hsa-miR-450a-1-3p, hsa-miR-4524a-3p, hsa-miR-4524b-3p, hsa-miR-4537, hsa-miR-455-3p, hsa-miR-4684-5p, hsa-miR-4728-5p, hsa-miR-4768-3p, hsa-miR-4772-5p, hsa-miR-4779, hsa-miR-4786-5p,
hsa-miR-490-3p, hsa-miR-548c-3p, hsa-miR-5591-5p, hsa-miR-6086, hsa-miR-6090, hsa-miR-6499-3p, hsa-miR-6513-5p, hsa-miR-6514-3p, hsa-miR-6516-5p, hsa-miR-6726-5p, hsa-miR-6745, hsa-miR-6761-5p, hsa-miR-6771-3p, hsa-miR-6779-5p, hsa-miR-6780a-5p, hsa-miR-6785-3p, hsa-miR-6785-5p, hsa-miR-6788-5p, hsa-miR-6799-5p, hsa-miR-6804-5p, hsa-miR-6811-3p, hsa-miR-6827-3p, hsa-miR-6827-5p, hsa-miR-6831-5p, hsa-miR-6847-3p,
hsa-miR-6883-5p, hsa-miR-6891-5p, hsa-miR-7106-5p, hsa-miR-7851-3p, hsa-miR-7977, hsa-miR-887-5p, hsa-miR-920, hsa-miR-98-5p

microRNA set: NCKIPSD
